microRNA set: GO0005903 brush border
Species: Homo sapiens
Database: miEAA, miRWalk GO mature

microRNAs (29):
hsa-let-7d-5p hsa-miR-1-3p hsa-miR-106b-3p hsa-miR-122-5p hsa-miR-1226-3p hsa-miR-125b-5p hsa-miR-142-3p hsa-miR-16-5p hsa-miR-183-3p hsa-miR-18a-3p hsa-miR-192-5p hsa-miR-197-3p hsa-miR-218-5p hsa-miR-221-3p hsa-miR-23b-3p hsa-miR-24-3p hsa-miR-25-3p hsa-miR-26b-5p hsa-miR-320a-3p hsa-miR-335-5p hsa-miR-374b-5p hsa-miR-378a-5p hsa-miR-423-3p hsa-miR-484 hsa-miR-671-5p
hsa-miR-877-3p hsa-miR-92a-3p hsa-miR-96-5p hsa-miR-98-5p
